GO term: RNA polymerase II C-terminal domain binding
Species: Nakaseomyces glabratus CBS 138
Database: Gene Ontology annotations
Description: Binding to the C-terminal domain (CTD) of the largest subunit of RNA polymerase II. The CTD is comprised of repeats of a heptapeptide with the consensus sequence YSPTSPS. The number of repeats varies with the species and a minimum number of repeats is required for RNAP II function.
Identifier: GO:0099122
Synonyms: RNAP II C-terminal binding
Parent terms: is a RNA polymerase II complex binding
Aspect: molecular function
Evidence codes: IEA electronic annotation

Genes annotated directly (3):
- CAGL0H01221g: enables, IEA
- CAGL0J07810g: enables, IEA
- CAGL0I09570g: enables, IEA
